Set: positive regulation of cellular response to transforming growth factor beta stimulus (GO:1903846)
Species: Caenorhabditis elegans
Database: WormEnrichr library GO Biological Process 2018
Set type: genes annotated to a Gene Ontology biological process

Genes (10):
daf-11 sma-3 sma-6 tph-1 tsp-21 tsp-12 dbl-1 sma-10 tsp-14 sup-17
